Organism: Pseudomonas aeruginosa PAO1
Source: Gene Ontology annotations
Aspect: molecular function
Evidence codes: IBA biological aspect of ancestor

Genes annotated directly (1):
- glpT (sn-glycerol-3-phosphate transporter): enables, IBA

GO term: glucose 6-phosphate:phosphate antiporter activity
Enables the transfer of a solute or solutes from one side of a membrane to the other according to the reaction: glucose 6-phosphate(out) + phosphate(in) = glucose 6-phosphate(in) + phosphate(out).
Identifier: GO:0061513
Synonyms: glucose 6-phosphate:inorganic phosphate antiporter activity
Parent terms: is a glucose-6-phosphate transmembrane transporter activity; is a hexose-phosphate:phosphate antiporter activity
